perinuclear endoplasmic reticulum
Nakaseomyces glabratus CBS 138, Gene Ontology annotations

The portion of endoplasmic reticulum, the intracellular network of tubules and cisternae, that occurs near the nucleus. The lumen of the perinuclear endoplasmic reticulum is contiguous with the nuclear envelope lumen (also called perinuclear space), the region between the inner and outer nuclear membranes.

Identifier: GO:0097038
Synonyms: perinuclear ER
Parent terms: is a cellular anatomical structure; part of endoplasmic reticulum; part of perinuclear region of cytoplasm
Child terms with annotated genes: perinuclear endoplasmic reticulum lumen (1); perinuclear endoplasmic reticulum membrane (2)
Aspect: cellular component
Evidence codes: IEA electronic annotation

Genes annotated directly: located in, IEA (6):
CAGL0J03674g CAGL0I00418g CAGL0E03201g CAGL0I09812g ERG11 CAGL0M10571g

Further genes annotated to more specific terms (3):
KAR2, CWH43, CAGL0K12760g
